post-embryonic hindlimb morphogenesis
Rattus norvegicus, Gene Ontology annotations

The process, occurring after embryonic development, by which the anatomical structures of the hindlimb are generated and organized.

Identifier: GO:0035129
Parent terms: is a post-embryonic limb morphogenesis; is a hindlimb morphogenesis
Aspect: biological process
Evidence codes: ISO sequence orthology

Genes annotated directly (2):
- Large1 (LARGE xylosyl- and glucuronyltransferase 1): acts upstream of or within, ISO
- Mir23a (microRNA 23a): acts upstream of or within, ISO
